Oxoglutaric aciduria ORPHA:31
Homo sapiens, Enrichr library Orphanet Augmented 2021

Set type: genes associated with a disease
Resource: http://www.orphadata.org/

Genes (101):
ABCD1, ABCF3, ACADVL, ACO2, ADAM15, ALDOA, ANAPC2, AP2A1, ARHGDIA, ATG2A, ATP13A2, BAG6, BLTP2, BSG, CAPN1, CCDC71, CENPB, CHTF8, CLPTM1, CLUH, COPG1, COQ9, CPTP, DLST, DNM2,
ESRRA, FAM234A, FASTK, FBXW5, FLII, GANAB, GBF1, GNB2, GPAA1, GPS1, GRINA, GYS1, HECTD3, ILRUN, INTS1, IPO13, IRF2BP1, LRSAM1, MAFK, MFN2, MINK1, NACC1, NDUFV1, NEURL4, NFE2L1,
NUCB1, OGDH, PANK4, PCNX3, PEX14, PLEC, PLEKHM2, PNPLA6, PRKCSH, PRRC2A, PSKH1, PSMD3, PTGES2, PTPA, PTPN23, RAB1B, RAD23A, RCC1L, RNF123, RNF167, RPS6KA4, RUSF1, SCAF1, SCAP, SCRIB,
SCYL1, SDF4, SEC24C, SGTA, SH3BP5L, SLC4A2, SMG5, SYMPK, TAB1, TAOK2, TBC1D9B, TESK1, TMEM63B, TMEM94, TSC22D4, UBA1, UQCRC1, USP19, USP5, VAC14, VPS18, WDR24, WDR81, ZC3H3, ZDHHC5,
ZNF865
